microRNA set: AUGGCAC
Species: Rattus norvegicus
Database: miEAA, miRBase Seed family mature

microRNAs (1):
- rno-miR-183-5p
